Organism: Homo sapiens
Source: DisGeNET, all sources
Class: Disease or Syndrome

Score below 0.1, mostly text-mined (6):
SAA3P, AQP7, MC4R, NPC1, POMC, PROX1

Disease: Adult-onset obesity
UMLS: C0267990
